inducer
Homo sapiens, Harmonizome dataset GeneRIF Biological Term Annotations

Set type: biological term
Association: gene-biological term associations from literature-supported statements describing functions of genes
Measurement: association by literature curation

Genes (170):
IL31, S100A4, IL12A, TNFSF12, GNLY, CDK4, BIRC2, MAPK1, MCL1, KDELR1, CASP8, SNAI1, IL17A, IGFBP6, LTBP1, APP, MAPT, DSG3, NR2E1, KHSRP, FAS, HMOX1, CRP, TP73, CCND1,
PGR, SRC, IL6, IL36B, KEAP1, TNFSF10, GRIN1, BAX, TNFRSF12A, HMGA2, KRAS, GREM1, MAPK3, ATR, CDKN1B, TACC3, IL3, TP53BP2, BAK1, BMP2, NDRG1, PARP1, TP53, PGF, CYCS,
FGFR1, IL15, CASP3, ADAMTS4, PRKCA, ADAM28, EGFR, BCL2L1, IGF2, LCN2, TGM2, SPRY2, IRF9, CEBPB, MYC, OLR1, ADIPOQ, RUNX2, TIMP1, TLR2, PDGFB, MST1R, PODXL, ACTN1, MIR155,
TNFSF15, SERPINE1, TGFB2, TIMP2, CD40LG, CSF2, PRRX1, FGF2, ESM1, TLR9, FHL2, FGFR3, FGFR2, YY1, DIABLO, NACA2, BIRC3, CXCL8, HOXB4, IL21, XBP1, TGFB1, COL14A1, INHBB, PDX1,
S100A2, FASLG, CCL5, ESR2, MMP14, LVRN, RIPK3, MIF, MAGED1, MMP2, HSD11B2, CD163, EPAS1, IL1A, PARD6A, CYP3A4, CASP1, NFYA, PROX1, NR1I2, NFE2L2, IFNG, ID3, CCN2, PTEN,
PFKFB4, ICAM1, IFRD1, HIF1A, VEGFA, RAC1, MMP13, BSG, NFKB1, F11R, SKP2, AREG, FUS, SHH, BDNF, PRMT7, CCN1, CDKN2A, MAPK14, HBP1, HBEGF, ANXA2R, ESR1, HS3ST3B1, PIK3CA,
IFNA2, DDIT3, IFNL1, PRDX1, CDKN1A, HSPD1, APOBEC3G, SIRT1, GDF15, CTNNB1, ERBB4, NR4A1, IL23A, TNF, CYP2B6, SAA@, SELE, ENTPD1, CD69, ATF6
